# protein lipoylation

Organism: Sus scrofa
Source: Gene Ontology annotations
Aspect: biological process
Evidence codes: IEA electronic annotation

The lipoylation of peptidyl-lysine to form peptidyl-N6-lipoyl-L-lysine.

Genes annotated directly (3):
- LIAS (lipoic acid synthetase): involved in, IEA
- LIPT2 (lipoyl(octanoyl) transferase 2): involved in, IEA
- NDUFAB1 (NADH:ubiquinone oxidoreductase subunit AB1): involved in, IEA

Identifier: GO:0009249
Synonyms: peptidyl-lysine lipoylation; protein-lipoic acid cofactor linkage
Parent terms: is a peptidyl-lysine modification; is a protein maturation
